Compound: pracinostat
Species: Homo sapiens
Database: Probes & Drugs

Targets (12):
- HDAC1 (histone deacetylase 1): inhibitor; biochemical pActivity 7.31; cellular pActivity 7.55
- HDAC10 (histone deacetylase 10): inhibitor; biochemical pActivity 7.4; cellular pActivity 6.3
- HDAC11 (histone deacetylase 11): biochemical pActivity 7.37
- HDAC2 (histone deacetylase 2): biochemical pActivity 7.06; cellular pActivity 7.8
- HDAC3 (histone deacetylase 3): inhibitor; biochemical pActivity 7.37
- HDAC4 (histone deacetylase 4): biochemical pActivity 7.8
- HDAC5 (histone deacetylase 5): inhibitor; biochemical pActivity 7.33
- HDAC6 (histone deacetylase 6): biochemical pActivity 6.61; cellular pActivity 7.03
- HDAC7 (histone deacetylase 7): biochemical pActivity 6.97
- HDAC8 (histone deacetylase 8): biochemical pActivity 7.08; cellular pActivity 6.68
- HDAC9 (histone deacetylase 9): biochemical pActivity 7.62
- NCOR2 (nuclear receptor corepressor 2): cellular pActivity 7.16
